Organism: Rattus norvegicus
Source: Rat Genome Database disease ontology annotations
Evidence codes: ISO sequence orthology; ISS sequence or structural similarity

Genes annotated directly (1):
- Ncf1 (neutrophil cytosolic factor 1): ISO from CTD; ISO from OMIM; ISO from ClinVar PMID:11920901; 1 more

Disease: autosomal recessive chronic granulomatous disease 1
A chronic granulomatous disease characterized by autosomal recessive inheritance that has material basis in mutation in the NCF1 gene on chromosome 7q11.23.
Identifier: DOID:0070192
Synonyms: autosomal recessive chronic granulomatous disease cytochrome b-positive type I; CDG1; CGD1; CGD, autosomal recessive cytochrome B-positive, type I; chronic granulomatous disease due to deficiency of NCF-1; chronic granulomatous disease due to NCF1 deficiency
Parent terms: is a autosomal recessive disease; is a chronic granulomatous disease
